Organism: Homo sapiens
Source: Harmonizome dataset DisGeNET Gene-Phenotype Associations
Set type: phenotype
Association: gene-phenotype associations curated from genetic association studies
Measurement: genetic association by data aggregation from genome-wide association and other genetic association studies

Genes (22):
- AMER1 (APC membrane recruitment protein 1)
- BCL11B (BCL11 transcription factor B)
- C2CD3 (C2 domain containing 3 centriole elongation regulator)
- CEP120 (centrosomal protein 120)
- CILK1 (ciliogenesis associated kinase 1)
- DSP (desmoplakin)
- EVC (EvC ciliary complex subunit 1)
- EVC2 (EvC ciliary complex subunit 2)
- FGFR2 (fibroblast growth factor receptor 2)
- FLNA (filamin A)
- GLI3 (GLI family zinc finger 3)
- IFT122 (intraflagellar transport 122)
- INTU (inturned planar cell polarity protein)
- JUP (junction plakoglobin)
- KRT17 (keratin 17)
- LMNA (lamin A/C)
- MKS1 (MKS transition zone complex subunit 1)
- NEK1 (NIMA related kinase 1)
- POLR3A (RNA polymerase III subunit A)
- PTH1R (parathyroid hormone 1 receptor)
- SPECC1L (sperm antigen with calponin homology and coiled-coil domains 1 like)
- ZMPSTE24 (zinc metallopeptidase STE24)

Gene list: Natal Teeth
Link: https://www.disgenet.org/browser/0/1/0/C0027443
